microRNA: cfa-miR-8848
Species: Canis lupus familiaris
Database: miRDB v6.0
Method: targets predicted by MirTarget, scored from 50 to 100; a score above 80 is most likely real

Predicted targets, score 80 to 90 (64):
AMMECR1L, AMOTL2, ARVCF, ASB7, ATP2B1, ATRX, BUD13, CADM2, CLCN3, CSNK1A1, CYRIA, DARS1, DDR2, DDX4, DLG3, DNAAF4, DYNC1LI1, ERLEC1, EXOC5, FAM117B, FBXW7, GIMAP4, GPR22, HTR1F, IFI44,
IFRD2, IGSF6, JAKMIP2, KERA, LAMC1, LOC102156144, LOC480476, LRP6, LRTM2, MAK, MASP2, MTMR4, NCALD, NDC1, NPY2R, PIGB, PPP1R12A, PRELID3B, PRKACB, PUM1, RAD17, RALGAPA2, RAP2A, RBM12, RPS6KA6,
SH3TC2, SLAIN2, SMG7, SNAPC1, SRSF2, TBCE, TMX1, TSHZ3, UBR5, ZDHHC20, ZFP1, ZMYND8, ZNF148, ZNF660

Predicted targets, score 90 to 100 (26):
- CRISPLD1 (cysteine rich secretory protein LCCL domain containing 1)
- GATB (glutamyl-tRNA amidotransferase subunit B)
- DIXDC1 (DIX domain containing 1)
- MRTFB (myocardin related transcription factor B)
- RAB4A (RAB4A, member RAS oncogene family)
- CAMSAP2 (calmodulin regulated spectrin associated protein family member 2)
- TAL1 (TAL bHLH transcription factor 1, erythroid differentiation factor)
- CDK2AP1 (cyclin dependent kinase 2 associated protein 1)
- C21H11orf58 (chromosome 21 C11orf58 homolog)
- TBL1XR1 (TBL1X/Y related 1)
- IWS1 (interacts with SUPT6H, CTD assembly factor 1)
- F13B (coagulation factor XIII B chain)
- HOOK3 (hook microtubule tethering protein 3)
- SORL1 (sortilin related receptor 1)
- STARD7 (StAR related lipid transfer domain containing 7)
- RAB3B (RAB3B, member RAS oncogene family)
- MED30 (mediator complex subunit 30)
- NOL4 (nucleolar protein 4)
- TECTB (tectorin beta)
- SLC25A2 (solute carrier family 25 member 2)
- PUM2 (pumilio RNA binding family member 2)
- IGFBP7 (insulin like growth factor binding protein 7)
- ARPC3 (actin related protein 2/3 complex subunit 3)
- RALGAPB (Ral GTPase activating protein non-catalytic subunit beta)
- KLHL14 (kelch like family member 14)
- UFM1 (ubiquitin fold modifier 1)

Transcript models since retired from RefSeq, score 80 or more (153):
XM_005615390, XM_005615391, XM_005617672, XM_005617675, XM_005617677, XM_005617679, XM_005617680, XM_005618804, XM_005618840, XM_005618898, XM_005618899, XM_005619548, XM_005619778, XM_005622270, XM_005622271, XM_005622916, XM_005622924, XM_005622925, XM_005623729, XM_005624734, XM_005626927, XM_005626928, XM_005627837, XM_005628821, XM_005628822,
XM_005629339, XM_005630168, XM_005630992, XM_005630993, XM_005634332, XM_005634333, XM_005634334, XM_005635049, XM_005635051, XM_005635052, XM_005635053, XM_005635054, XM_005635055, XM_005635615, XM_005636576, XM_005636577, XM_005638745, XM_005639587, XM_005639941, XM_005640370, XM_005640371, XM_005640851, XM_005641515, XM_005641516, XM_005641882,
XM_014106440, XM_014106499, XM_014106503, XM_014106504, XM_014106969, XM_014106970, XM_014106971, XM_014106972, XM_014106973, XM_014106974, XM_014106975, XM_014106976, XM_014106977, XM_014106978, XM_014106979, XM_014106981, XM_014106982, XM_014106983, XM_014106984, XM_014106985, XM_014108636, XM_014108765, XM_014109714, XM_014109727, XM_014109994,
XM_014109998, XM_014110005, XM_014110008, XM_014110015, XM_014110340, XM_014110380, XM_014110382, XM_014110660, XM_014110822, XM_014111761, XM_014111762, XM_014111763, XM_014111764, XM_014111917, XM_014112660, XM_014112731, XM_014112820, XM_014112821, XM_014112822, XM_014112823, XM_014113077, XM_014113078, XM_014113079, XM_014113080, XM_014113241,
XM_014113428, XM_014114010, XM_014114554, XM_014114609, XM_014114610, XM_014114611, XM_014115049, XM_014115412, XM_014116110, XM_014116116, XM_014116117, XM_014116407, XM_014116408, XM_014116410, XM_014117526, XM_014117527, XM_014118552, XM_014118802, XM_014118840, XM_014118855, XM_014119276, XM_014119427, XM_014119502, XM_014119700, XM_014119967,
XM_014119968, XM_014120046, XM_014120800, XM_014120872, XM_014120885, XM_014120907, XM_014120923, XM_014120940, XM_014121411, XM_014121960, XM_014122557, XM_014122635, XM_014122736, XM_532288, XM_534245, XM_534289, XM_536035, XM_536470, XM_536529, XM_539232, XM_540396, XM_545140, XM_547575, XM_844084, XM_847511,
XM_859534, XM_860226, XM_863319
